# cholesterol O-acyltransferase activity

Organism: Canis lupus familiaris
Source: Gene Ontology annotations
Aspect: molecular function
Evidence codes: IBA biological aspect of ancestor; IEA electronic annotation

Catalysis of the reaction: acyl-CoA + cholesterol = a cholesterol ester + CoA.

Genes annotated directly (3):
- SOAT1 (sterol O-acyltransferase 1): enables, IEA
- ACAT1 (acetyl-CoA acetyltransferase 1): enables, IEA
- SOAT2 (sterol O-acyltransferase 2): enables, IEA; IBA

Identifier: GO:0034736
Synonyms: acylcoenzyme A:cholesterol O-acyltransferase activity
Parent terms: is a sterol O-acyltransferase activity
